Organism: Homo sapiens
Source: Harmonizome dataset GO Cellular Component Annotations 2025
Set type: cellular component
Association: gene-cellular component associations from curated gene annotations
Measurement: association by literature curation

Genes (913):
CDKN2A, CDA, NFS1, SPARC, TRMT5, COL9A3, ACSM4, NME2, MBTPS1, P4HA1, LYRM4, GPC5, CLPX, SOD1, MUC13, COL15A1, AKR1B15, COL25A1, MTERF3, HYOU1, SDC3, OXCT2, FSTL3, MMP14, COL21A1,
TYMS, CHAMP1, GCG, ZG16, MUC16, FLAD1, SUOX, PDK3, LIAS, PROZ, ACO2, IGFBP4, MMP9, MANF, ERAL1, MFGE8, LTF, ARSD, ARL2BP, RNF138, CRISPLD2, CHGB, PSMD14, FPGS, FAM110A,
TSPAN14, SDC4, IL6, PDHX, HSPA1B, GPX1, RNASEL, MUC7, HPDL, ACE2, SOD3, PSMC3, COL7A1, DEFB4A, SUCLG1, SDHAF1, METTL4, PCSK9, ALAD, PIKFYVE, CLN6, PTCD1, THBS1, WFS1, CYP2W1,
QSOX1, CA5A, TRNT1, ARL2, BCKDHB, TOR2A, F8, GCDH, SHH, HADH, MUC2, CCDC134, PDSS1, MRPL58, MTERF2, TRIM26, NIPSNAP2, LMNB2, GLYAT, PKM, ACSM5, IGFBP1, COL14A1, ERBB4, MRPS2,
APOB, TXNDC16, OGDH, TSPAN33, SIRT3, HSPG2, MUC1, HOGA1, PSMD6, GARS1, VCL, MAPK3, MCCC1, APLP2, DLC1, ISCA1, ACSM6, IDH3A, KERA, POLGARF, ARG2, MAIP1, PPIL2, NUDT13, COL4A4,
BPNT2, PDK4, ACAD10, COL23A1, PYCR1, ECHS1, SCGB3A2, ANGEL2, ADAMTS7, MEPE, NT5M, DBT, ACAA2, APEH, CCT8, TIMP1, COL5A2, COLGALT1, GSDMD, C3, ACSS3, FGF23, COL24A1, ATP5F1B, NGRN,
MUC5AC, PRLR, NSUN3, GPC1, TMEM132A, SHMT2, MRPS15, AK3, APAF1, COL26A1, SDC2, PGM1, FASTKD5, ARSA, SERPINI1, RPUSD4, SDHB, HMGCL, MAPK14, COL4A5, COL1A2, GOLIM4, TSPAN5, GSTK1, AMTN,
PIN4, IDH3G, FOXO3, HIBADH, SUCLG2, PDPR, DCN, COL13A1, HSPA1A, MUC19, ECH1, AGL, TIMP2, PNPLA2, P3H2, CTSH, IMPDH2, IBA57, METTL17, ATG7, ARSK, COL11A2, COL5A1, PRSS23, HMGB1,
PRKCA, MUC17, WNT5A, NDUFS8, BCAN, TRAP1, PDIA6, PGM2, NDUFA9, ATXN3, PRDX3, ECI1, OGDHL, ORM1, BPIFB2, GSR, ADHFE1, GPT2, FTMT, PCSK5, RDH5, PCDHGA5, HSPA5, MIURF, FAHD1,
PCDHB11, AK4, SERPINC1, AMT, ACLY, NUDT2, WNT4, FGL2, IMPDH1, TXN2, LDHAL6B, DEFA6, CMC1, PODXL2, SUMF2, ARPC5, MTERF1, PFKL, KTN1, LDLR, APOA1, PPTC7, FCN1, PDP2, ERAP1,
POLRMT, GADD45GIP1, POLG2, TRIT1, OSCAR, SOD2, RAB33B, HSPA8, CSPG5, PPA2, OTC, SLC27A2, PROC, CCAR2, TOR4A, PCSK6, ALDH18A1, NME6, ACSF3, COL11A1, MRM1, OXCT1, EOGT, DHX30, PRORP,
ACSM1, TWNK, GPC6, PYCR2, OLFM4, MTG2, MUC4, FKBP14, RCC1L, EEF1A1, EGFR, FSTL1, VCAN, CTSC, CALU, AP4S1, ATP5PB, ARMC8, MRM3, FASTKD4, COL20A1, LIPC, TRMT61B, AMBN, WNT6,
YWHAG, VCPIP1, UMOD, NGF, PDHA2, TXNDC12, LHB, COL5A3, YARS2, SGPP2, GOLGA7, WARS2, KPNB1, MTRF1L, PMPCA, ETHE1, PGK1, NDUFAF7, ILF2, HPX, CLPP, IGFBP7, PDGFB, BLOC1S1, CYP11A1,
PRKCSH, MELTF, COL4A2, POGLUT1, PSMB7, PPIB, LAMC1, UGGT2, FURIN, PDIA3, XRCC6, CFP, HMGCS2, PSMC2, GFM2, ACADL, APOL1, ABAT, COL19A1, DTD1, ENAM, DLAT, PPP3CA, SDHA, ARSG,
FASTKD3, TNNC1, LALBA, COL1A1, ADAMTSL1, SDF4, BGLAP, ARHGAP11B, ACSM2B, CDH2, YPEL5, MCAT, NAXD, HS3ST1, AURKAIP1, ALAS1, ACTR2, ACP6, CSPG4, REXO2, SERPING1, ACTR10, PMPCB, POGLUT2, FARS2,
SYNE2, COL4A6, AP4E1, ADAMTS13, ERO1A, MDH2, CTSZ, CRTAP, COL28A1, NR3C1, BCKDHA, ACOT11, MPST, QPCT, ALDH6A1, PSMA5, ALDOC, DNAJC10, WNT1, FN1, CAND1, APOE, PUS1, GLS2, CHGA,
MMP8, SPARCL1, LOC112694756, MINPP1, PPY, DEFA3, CAPN1, NDUFAF8, PDAP1, COQ5, AMELX, SERPINH1, CA5B, PSMD12, MIA3, ANO8, NFU1, ATP5F1D, ESD, ACAN, PDE12, SARDH, CSNK2B, NDUFS7, PABPC5,
ERLEC1, HSPD1, ACSM3, DEFB103A, GPC2, FOXO3B, AIFM2, NDUFS2, SHISA5, RPS3, FGA, DAG1, IDH3B, PAM16, ACADS, TMT1A, ALDH1B1, TFB2M, AUH, DNAJB11, MYG1, MUC12, AASS, PDIA5, MAPK1,
KRT1, ALDH5A1, FOXRED2, CES2, CHRDL1, MRM2, RPUSD3, ACOT9, AGRP, SPTAN1, WNT3A, MEN1, COL22A1, HUWE1, COL8A2, HTD2, HAGH, PGLYRP1, SP8, TXNDC5, MUC3B, PRDX4, MNDA, PLPP6, HSP90AB1,
MRPL12, BCO2, JAK2, MTHFD2L, CSTB, LYRM7, WNT7B, TGOLN2, THEM4, S100A9, SIRT4, MUC20, LAMB1, MARS2, IDH1, COL8A1, IL12B, FOLR3, LYZ, CNN2, ALAS2, MMP11, GSTP1, NUDT9, SRP14,
DARS2, ETFBKMT, CALR3, HSPH1, SAA2, CNPY3, FASTKD1, OGG1, CDK5RAP1, GPX7, PCCA, SCG2, ACADM, PDK2, GLDC, AGXT2, COL6A3, IL12A, H6PD, ITIH2, AHSG, ETFA, ERO1B, ERP44, QARS1,
PPM1K, TSPAN15, ALKBH7, ARSF, BMP4, NOTUM, LIPT2, APOA5, CSF3, B2M, ADAMTSL4, ARSJ, CD63, BDH1, COMMD3, ACSF2, APP, MYDGF, SIRT5, MRPS10, DBNL, PPBP, PROS1, PDE2A, ERP29,
IDH2, TNFAIP6, IGFBP3, CSH1, P4HA2, LTA4H, PSMD2, TTF2, NRDC, BOLA3, GYG1, ACADVL, PDGFA, PYROXD2, MCCC2, IL23A, ERAP2, DLST, FDX2, PSMD11, PDHB, TOR3A, GSTZ1, DHTKD1, SMDT1,
MTRFR, GHRL, PTCD3, JMJD8, MECR, CDK13, MUC6, FBF1, TMLHE, OSTF1, GRSF1, INSR, PITRM1, NDUFAB1, NADK2, DYNLT1, HSD17B8, LTBP1, P4HB, GAS6, RTN4IP1, FLG2, MLYCD, AP4B1, RHBDF2,
MSLN, SELENOM, BGN, NDUFS1, BCKDK, CTSB, CHIT1, DHFR2, ATP5F1A, LGALS1, RCN1, STS, CTSS, COL2A1, PLAUR, DEFA1, FDPS, CALR, PRIMPOL, PDSS2, PSMD7, AP4M1, NAXE, PSMA2, PRL,
ARSL, PDGFD, PAFAH1B2, ALDH2, COL3A1, DMTF1, AMPD3, KARS1, MLIP, MRRF, ETNPPL, WNT7A, CDK1, HYKK, BACE1, C1QTNF1, LIPT1, COL10A1, SDC1, NAGS, MTHFD2, METTL15, TP53AIP1, TK2, CXXC1,
GRPEL1, HSP90B1, GPC3, CXCL1, HSPE1, SPON1, OGN, COL9A2, UGGT1, FAM20C, AGRN, CALML5, COL16A1, BMP15, IL27, PLEKHO2, MUC15, FASTK, FXN, TRMT10C, TSTD1, CCNB1, FMO1, HSP90AA1, IGFBP5,
ALDH1L2, ACTR1B, PRSS3, PRELP, GSN, HSPA9, D2HGDH, SCG3, MTG1, DERA, COLGALT2, EVA1A, C1QBP, WNT5B, OS9, GNS, UQCC2, CBR4, EBI3, FBN1, SUPV3L1, SARS2, NIPSNAP1, GPC4, OMD,
RNASET2, SUCLA2, COL6A1, NCAN, ABCE1, ASAH1, GMFG, DNAJA3, LRPPRC, DGLUCY, CTSD, SPATA18, DBI, GLRX5, BIN2, RIDA, FASTKD2, GH1, A1BG, MATN3, MUC5B, NDUFB8, COL4A1, MZB1, PSMB1,
PM20D1, PGAM4, VCP, MRPL32, NSUN4, COMMD9, ATP5F1C, HRC, GUSB, ABHD10, KCMF1, LARS2, NUDT1, FTH1, PNPT1, LRG1, TFB1M, GANAB, PLPPR3, APOA2, PSMD13, C1orf35, OAT, NUCB1, IARS2,
TFAM, METTL8, ALDH7A1, GH2, SOAT1, PPIE, JUP, ACSS1, CKAP4, ANKRD44, MUC21, GNPDA1, SSBP1, INS, FGG, CSF1, KNG1, THEM5, HIBCH, TRUB2, HSD17B10, C4A, ADPRS, MMP16, PCCB,
FDX1, GCSH, MUCL1, PHYKPL, DEFB1, CANT1, HSPA6, PYGL, CP, ST20-MTHFS, CANX, TOR1B, NDUFS3, MMAB, GRID1, ISCU, CTSL, SELENOF, ACAD8, PTPN6, DGUOK, WNT3, P3H1, TOR1A, CASQ1,
ADAMTS5, DEFA4, OXA1L, NIT2, ACADSB, COL4A3, BDNF, EEF2, AADAT, NUBPL, PSMD3, LONP1, GOT2, PRDX5, ALDH4A1, CD163L1, PTGS2, VWA1, SUMF1, PDPK1, MCEE, DDX3X, CYP27A1, SLIRP, OXSM,
MVP, GFM1, VGF, F7, MTRES1, ABHD11, MTTP, SDHAF3, ELAC2, GPX8, HOOK3, SDHAF4, TF, LUM, CAB39, CYFIP1, MTERF4, MXRA8, ATP5F1E, COASY, STC2, PCK2, FDXR, COL6A2, TIMM44,
ACOT2, CST3, APOA4, ISCA2, HBA1, GOLM1, LDHD, TGFB1, DMGDH, ARSH, F5, FUCA2, RARS2, COL27A1, DNAJC3, LRRK2, ALOX5, CRISP3, GGH, P4HA3, PDHA1, ACSM2A, SERPINA1, COL12A1, LACTB2,
FMOD, ARSI, PENK, TEFM, TRMT2B, ADAM17, NMNAT3, COL9A1, BCAT2, COTL1, IVD, TCN1, POLDIP2, PTX3, SERPIND1, MMUT, ADAM10, GLB1, MGAT4A, DECR1, COL17A1, UQCRFS1, CS, ASPNAT, MTHFD1L,
PPIA, COL18A1, ACSS2, CES1, TXNRD2, PDGFC, HBB, CSKMT, F9, SERPINA10, MMAA, ETFB, DEFA5

Gene list: intracellular organelle lumen
An organelle lumen that is part of an intracellular organelle. (Gene Ontology, GO_0070013)
Link: http://amigo.geneontology.org/amigo/term/GO:0070013
